Organism: Homo sapiens
Source: Gene Ontology annotations
Aspect: cellular component
Evidence codes: IBA biological aspect of ancestor; IDA direct assay; IEA electronic annotation; IMP mutant phenotype; ISS sequence or structural similarity; NAS non-traceable author statement

Genes annotated directly (28):
- AK8 (adenylate kinase 8): located in, IDA (part of epithelium of trachea) PMID:33139725; IEA
- CFAP206 (cilia and flagella associated protein 206): located in, NAS PMID:36417862
- CFAP221 (cilia and flagella associated protein 221): is active in, IBA | located in, IEA
- CFAP45 (cilia and flagella associated protein 45): located in, IDA (part of epithelium of trachea) PMID:33139725
- CFAP52 (cilia and flagella associated protein 52): located in, IMP (part of epithelium of trachea) PMID:33139725
- CYB5D1 (cytochrome b5 domain containing 1): located in, NAS PMID:36417862
- DNAH11 (dynein axonemal heavy chain 11): is active in, IBA | located in, IDA (part of respiratory tract epithelial cell) PMID:26909801; IEA
- DNAH5 (dynein axonemal heavy chain 5): is active in, IBA | located in, IDA (part of respiratory tract epithelial cell) PMID:26909801; IEA
- DNAH9 (dynein axonemal heavy chain 9): is active in, IBA | located in, IDA (part of respiratory tract epithelial cell) PMID:26909801; IEA
- DNAJB13 (DnaJ heat shock protein family (Hsp40) member B13): located in, NAS PMID:36417862
- DNALI1 (dynein axonemal light intermediate chain 1): located in, IDA (part of respiratory tract epithelial cell) PMID:26909801
- DYDC1 (DPY30 domain containing 1): located in, NAS PMID:36417862
- DYNLL2 (dynein light chain LC8-type 2): located in, NAS PMID:36417862
- ENKUR (enkurin, TRPC channel interacting protein): located in, IDA (part of nasal cavity respiratory epithelium epithelial cell of viscerocranial mucosa) PMID:29257953; IEA
- IQUB (IQ motif and ubiquitin domain containing): located in, NAS PMID:36417862; ISS; IEA
- KATNIP (katanin interacting protein): is active in, IDA PMID:26714646
- NME5 (NME/NM23 family member 5): located in, NAS PMID:36417862; ISS; IEA
- ODAD4 (outer dynein arm docking complex subunit 4): located in, IDA (part of nasal cavity respiratory epithelium epithelial cell of viscerocranial mucosa) PMID:27486780; IEA
- ROPN1L (rhophilin associated tail protein 1 like): located in, NAS PMID:36417862
- RSPH1 (radial spoke head component 1): located in, NAS PMID:36417862; IEA
- RSPH10B (radial spoke head 10 homolog B): located in, ISS
- RSPH10B2 (radial spoke head 10 homolog B2): located in, ISS
- RSPH14 (radial spoke head 14 homolog): located in, NAS PMID:36417862
- RSPH3 (radial spoke head 3): located in, NAS PMID:36417862; ISS
- RSPH4A (radial spoke head component 4A): located in, NAS PMID:36417862; ISS; IEA
- RSPH6A (radial spoke head 6 homolog A): located in, NAS PMID:36417862
- RSPH9 (radial spoke head component 9): located in, IDA (part of respiratory tract epithelial cell) PMID:26909801; NAS PMID:36417862; ISS; IEA
- SPEF1 (sperm flagellar and cilia associated 1): located in, ISS

Genes annotated directly: located in, IEA (7):
CETN2, DNAI1, CFAP43, DRC4, DNAI2, DNAH8, CROCC

Genes annotated directly: is active in, IBA (8):
DNAH6 DNAH17 DNAH7 DNAH3 DNAH2 DYNC2H1 DNAH14 DNAH10

Complexes and other annotated entities (2):
- Radial spoke complex, ciliiar variant: located in, NAS PMID:36417862
- Radial spoke complex, flagellar variant: located in, NAS PMID:36417862

Further genes annotated to more specific terms (241):
ATP1B1 DRC3 CFAP58 CFAP276 SLC9B1 CFAP53 EFHC1 TACR1 CBY1 PPP3R2 CFAP20 CFAP119 CFAP144 VPS13A CABYR NME7 PIERCE1 PFKM CATSPERE TUBB4A CATSPERB TEKT2 MORN5 TTLL3 TTLL8
NSUN7 SLC26A3 PSMA6 CIMAP1A CATSPERD PCDH11Y TBC1D21 MT-RNR2 SEPTIN4 SEPTIN10 PGK2 CFAP57 ODF1 CLXN SAXO2 SPMIP10 SEPTIN6 CETN1 CD52 CIBAR1 DCDC2C CABS1 TTC29 CATSPER3 TEKT3
TSSK6 ZMYND12 ATP1B3 EFCAB9 SPEF2 TMEM232 TEKT5 SPMIP11 PIERCE2 DNAH12 CATSPERZ IFT27 DRD2 GSTM3 LDHC DRC9 LYZL4 TACR3 RAP1A VDAC2 PRKACA CNBD2 DYNLT4 CFAP70 SEPTIN12
KCNU1 CFAP74 ABHD2 TEKT4 GABARAP TACR2 DNAH1 CFAP161 IFT172 TEX55 CALM2 ADAM32 CALM3 SPATA3 TSSK3 CT55 HSP90AA1 PACRG TUBA3D CFAP68 RIBC1 SQSTM1 C11orf42 DRC1 CATSPERQ
AKAP3 TUBB3 SPACA5 ODAD3 HYDIN CALM1 TUBB1 TOMM20 CATSPER1 SPMIP6 CFAP65 USP26 IFT88 FLACC1 CST11 CFAP77 SLC22A14 TXNDC2 SPAG16 CFAP107 CFAP90 AK2 CATSPERG KIF2A MNS1
CCDC146 PMFBP1 CCDC34 TMEM217 FSIP2 NEK5 CATSPERH TEKTL1 ATP1A4 CLPSL2 WBP2NL SPATA19 CIMIP4 CCR6 SPMIP8 DRC8 MYCBPAP QRICH2 AK1 CUL3 CIMIP2C CATSPERT LYZL6 DUSP21 CCDC181
CFAP61 PGAM4 SAXO1 NHERF1 MROH2B UNC119B PTCHD3 ATP1A1 CFAP210 CBY3 OAZ3 CFAP141 SEPTIN7 LRRC46 CTSH CFAP69 IL4I1 DRC5 TPPP2 AK7 GARIN2 SLIRP SEPTIN2 CABCOCO1 EPPIN
IRGC CATSPER4 ODAD1 TCP11X2 AKAP4 SLC26A8 TUBB2B RHO FSCB SLC26A6 RPGR TLE6 TCP11X1 SPATA33 ODF2 TCP11 ATP2B4 TEKTIP1 SPACA9 RNF38 EFCAB6 EFHC2 WDR19 LRRC23 CIMIP2A
TUBB8 CFAP251 RIBC2 SPMIP9 KIF9 SPA17 SCNN1A SLC9B2 TUBB4B CFAP95 TSGA10 GK2 BBOF1 TUBB TSSK4 SSX1 TUBA1A HYAL3 DNHD1 SPACA3 HVCN1 ADGB SPAG8 TEKT1 CCDC172
HSPD1 SPATA7 DDX6 CFAP126 ATG16L1 CATSPER2 SPAG6 FHAD1 LDHA DEFB1 SAXO4 TUBB2A IFT81 EFHB CCDC42 NME8

GO term: 9+2 motile cilium
A motile cilium where the axoneme has a ring of nine outer microtubule doublets plus two central microtubules (and is therefore called a 9+2 axoneme).
Identifier: GO:0097729
Synonyms: motile 9+2 cilium
Parent terms: is a motile cilium
Child terms with annotated genes: sperm flagellum (274)
